root meristem, root meristem 
Oryza sativa, Plant Cell Marker DataBase

Plant Ontology: PO:0006085
Tissue: root meristem 

Markers, experimental evidence (4):
- LOC9267984 (uncharacterized LOC9267984): PMID 32943451
- LOC4334907 (uncharacterized protein C594.04c): PMID 32943451
- LOC4341906 (thaumatin-like protein): PMID 32943451
- LOC4331533 (glutathione S-transferase F11): PMID 32943451
